Set: MP:0010088 decreased circulating fructosamine level
Species: Mus musculus
Database: Enrichr library MGI Mammalian Phenotype 2017
Set type: genes associated with a phenotype

Genes (24):
- Akap9 (A kinase anchor protein 9)
- Amfr (autocrine motility factor receptor)
- Ap2a2 (adaptor-related protein complex 2, alpha 2 subunit)
- Ap3s2 (adaptor-related protein complex 3, sigma 2 subunit)
- Arpc1b (actin related protein 2/3 complex, subunit 1B)
- Arpc4 (actin related protein 2/3 complex, subunit 4)
- Clpp (caseinolytic mitochondrial matrix peptidase proteolytic subunit)
- Col4a5 (collagen, type IV, alpha 5)
- Commd9 (COMM domain containing 9)
- Comt (catechol-O-methyltransferase)
- Dbn1 (drebrin 1)
- Elk4 (ETS transcription factor ELK4)
- Fbxo7 (F-box protein 7)
- Galnt18 (polypeptide N-acetylgalactosaminyltransferase 18)
- Itch (itchy, E3 ubiquitin protein ligase)
- Izumo1r (IZUMO1 receptor, JUNO)
- Map3k1 (mitogen-activated protein kinase kinase kinase 1)
- Pex3 (peroxisomal biogenesis factor 3)
- Pfn1 (profilin 1)
- Slc16a2 (solute carrier family 16 (monocarboxylic acid transporters), member 2)
- Tcf7l2 (transcription factor 7 like 2, T cell specific, HMG box)
- Tff1 (trefoil factor 1)
- Usp21 (ubiquitin specific peptidase 21)
- Zranb2 (zinc finger, RAN-binding domain containing 2)
